Organism: Mus musculus
Source: miEAA, GO Annotations indirect mature

microRNAs (24):
mmu-miR-466d-5p, mmu-miR-148a-3p, mmu-miR-466k, mmu-miR-466l-5p, mmu-miR-669m-3p, mmu-miR-467g, mmu-miR-1b-5p, mmu-miR-124-3p, mmu-miR-1960, mmu-miR-297b-3p, mmu-miR-466i-5p, mmu-miR-466p-3p, mmu-miR-466e-3p, mmu-miR-466n-3p, mmu-miR-148b-3p, mmu-miR-125b-2-3p, mmu-miR-466a-3p, mmu-miR-466d-3p, mmu-miR-466b-3p, mmu-miR-466m-3p, mmu-miR-466c-3p, mmu-miR-152-3p, mmu-miR-201-5p, mmu-miR-466o-3p

microRNA set: cyclin A2-CDK2 complex (GO:0097124)
